autosomal dominant neurodevelopmental disorder with or without hyperkinetic movements and seizures
Homo sapiens, Alliance of Genome Resources disease annotations

An autosomal dominant intellectual developmental disorder characterized by profound developmental delay, severe intellectual disability with absent speech, muscular hypotonia, and a hyperkinetic movement disorder that has material basis in an autosomal dominant mutation of the GRIN1 gene on chromosome 9q34.3.

Identifier: DOID:0070038
Synonyms: autosomal dominant intellectual developmental disorder 8; autosomal dominant mental retardation 8; autosomal dominant non-syndromic intellectual disability 8; GRIN1-related disorder; MRD8; NDHMSD
Parent terms: is a autosomal dominant intellectual developmental disorder
Evidence codes: IAGP association of genotype and phenotype

Associated genes (1):
- GRIN1 (glutamate ionotropic receptor NMDA type subunit 1): implicated, IAGP
